Organism: Mus musculus
Source: miEAA, miRBase Seed family mature

microRNAs (1):
- mmu-miR-7216-3p

microRNA set: GGAAUUU
